GO term: autoinducer AI-2 transmembrane transport
Species: Sus scrofa
Database: Gene Ontology annotations
Description: The process in which (2R,4S)-2-methyltetrahydrofuran-2,3,3,4-tetrol (autoinducer AI-2) is transported across a membrane. AI-2 is produced by prokaryotes and is believed to play a role in quorum sensing.
Identifier: GO:1905887
Synonyms: (2R,4S)-2-methyltetrahydrofuran-2,3,3,4-tetrol transmembrane transport; AI-2 transmembrane transport; autoinducer 2 transmembrane transport
Parent terms: is a polyol transmembrane transport
Aspect: biological process
Evidence codes: IBA biological aspect of ancestor

Genes annotated directly (1):
- TMEM245 (transmembrane protein 245): involved in, IBA
